# GO0001778 plasma membrane repair

Organism: Mus musculus
Source: miEAA, miRWalk GO mature

microRNAs (5):
- mmu-miR-223-3p
- mmu-miR-24-3p
- mmu-miR-301b-3p
- mmu-miR-30e-5p
- mmu-miR-340-5p
